# photoreceptor inner segment

Organism: Macaca mulatta
Source: Gene Ontology annotations
Aspect: cellular component
Evidence codes: IBA biological aspect of ancestor; IDA direct assay; IEA electronic annotation; ISS sequence or structural similarity

The inner segment of a vertebrate photoreceptor containing mitochondria, ribosomes and membranes where opsin molecules are assembled and passed to be part of the outer segment discs.

Genes annotated directly (3):
- MYO3B (myosin IIIB): located in, IEA | is active in, IBA
- SNAP25 (synaptosome associated protein 25): located in, IEA; ISS
- SPTBN2 (spectrin beta, non-erythrocytic 2): located in, IDA PMID:23704327

Genes annotated directly: is active in, IBA (4):
GUCA1B MYO3A A0A5F8AJB8 USH1C

Genes annotated directly: located in, IEA (42):
- USP45 (ubiquitin specific peptidase 45)
- KIFAP3 (kinesin associated protein 3)
- CFAP418 (cilia and flagella associated protein 418)
- SLC2A1 (solute carrier family 2 member 1)
- RD3 (RD3 regulator of GUCY2D)
- USH2A (usherin)
- ATP1B2 (ATPase Na+/K+ transporting subunit beta 2)
- EPB41L5 (erythrocyte membrane protein band 4.1 like 5)
- IMPG1 (interphotoreceptor matrix proteoglycan 1)
- HKDC1 (hexokinase domain containing 1)
- DNM3 (dynamin 3)
- STX3 (syntaxin 3)
- CERKL (ceramide kinase like)
- MYO7A (myosin VIIA)
- GNAT1 (G protein subunit alpha transducin 1)
- PDC (phosducin)
- BSG (basigin)
- PRPH2 (peripherin 2)
- ENO2 (enolase 2)
- ROM1 (retinal outer segment membrane protein 1)
- GUK1 (guanylate kinase 1)
- AIPL1 (aryl hydrocarbon receptor interacting protein like 1)
- MAGI2 (membrane associated guanylate kinase, WW and PDZ domain containing 2)
- CROCC (ciliary rootlet coiled-coil, rootletin)
- RP1 (RP1 axonemal microtubule associated)
- LOC696443
- RS1 (retinoschisin 1)
- CIB2 (calcium and integrin binding family member 2)
- RDH11 (retinol dehydrogenase 11)
- WHRN (whirlin)
- MAK (male germ cell associated kinase)
- CRB1 (crumbs cell polarity complex component 1)
- ASRGL1 (asparaginase and isoaspartyl peptidase 1)
- RDH12 (retinol dehydrogenase 12)
- RHO (rhodopsin)
- IDH3G (isocitrate dehydrogenase (NAD(+)) 3 non-catalytic subunit gamma)
- ADGRV1 (adhesion G protein-coupled receptor V1)
- FAM161A (FAM161 centrosomal protein A)
- PDE6D (phosphodiesterase 6D)
- OPN1SW (opsin 1, short wave sensitive)
- BBS4 (Bardet-Biedl syndrome 4)
- ARR3 (arrestin 3)

Genes annotated directly: is active in, IBA | located in, IEA (6):
PCARE, GNAT2, CCDC66, SAG, GUCA1A, USH1G

Identifier: GO:0001917
Parent terms: is a cellular anatomical structure
Child terms with annotated genes: photoreceptor inner segment membrane (1)
